Gene list: GOMF_CARGO_ADAPTOR_ACTIVITY
Species: Mus musculus
Database: MSigDB 2026.2.Mm, GO molecular function
Description: cargo adaptor activity
Exact source: GO:0140312

Members (32):
- Ap1g1 (adaptor protein complex AP-1, gamma 1 subunit)
- Ap1g2 (adaptor protein complex AP-1, gamma 2 subunit)
- Ap1m1 (adaptor-related protein complex AP-1, mu subunit 1)
- Ap1m2 (adaptor protein complex AP-1, mu 2 subunit)
- Ap1s1 (adaptor protein complex AP-1, sigma 1)
- Ap1s2 (adaptor-related protein complex 1, sigma 2 subunit)
- Ap1s3 (adaptor-related protein complex AP-1, sigma 3)
- Ap2a1 (adaptor-related protein complex 2, alpha 1 subunit)
- Ap2a2 (adaptor-related protein complex 2, alpha 2 subunit)
- Ap2b1 (adaptor-related protein complex 2, beta 1 subunit)
- Ap2m1 (adaptor-related protein complex 2, mu 1 subunit)
- Ap2s1 (adaptor-related protein complex 2, sigma 1 subunit)
- Ap3m1 (adaptor-related protein complex 3, mu 1 subunit)
- Ap3m2 (adaptor-related protein complex 3, mu 2 subunit)
- Ap4e1 (adaptor-related protein complex AP-4, epsilon 1)
- Ap4m1 (adaptor-related protein complex AP-4, mu 1)
- Arrb1 (arrestin, beta 1)
- Cog3 (component of oligomeric golgi complex 3)
- Dab2 (disabled 2, mitogen-responsive phosphoprotein)
- Epn1 (epsin 1)
- Gga3 (golgi associated, gamma adaptin ear containing, ARF binding protein 3)
- Golph3 (golgi phosphoprotein 3)
- Golph3l (golgi phosphoprotein 3-like)
- Hip1r (huntingtin interacting protein 1 related)
- Ldlrap1 (low density lipoprotein receptor adaptor protein 1)
- Nostrin (nitric oxide synthase trafficker)
- Sec24c (SEC24 homolog C, COPII coat complex component)
- Snap91 (synaptosomal-associated protein 91)
- Ston1 (stonin 1)
- Ston2 (stonin 2)
- Vps29 (VPS29 retromer complex component)
- Vps35 (VPS35 retromer complex component)
